Gene list: PMC7177584 F3
Species: Homo sapiens
Database: Enrichr library PFOCR Pathways 2023
Study: PMC7177584
Set type: genes read from a pathway figure of a published paper
Resource: https://pfocr.wikipathways.org/

Genes (22):
APC, SMAD2, PRDM1, NAP1L1, PRDM11, SMAD3, CEBPE, INCA1, PRDM13, PRDM16, MTOR, PRDM14, IRS1, DKK1, ADAMTS12, JUN, SKI, PRDM8, GSK3B, FOS, SERPINB2, PRDM5
